Organism: Homo sapiens
Source: Harmonizome dataset PFOCR Pathway Figure Associations 2023
Set type: pathway

Genes (11):
MYC, SRC, BCL2, CBL, CRK, BCR, PTS, BCLAF1, GAB2, ATF2, MEF2C

Gene list: PMC2816010__F6
Effect of dasatinib on the BCR-ABL signaling pathway (Pathway Figure Optical Character Recognition, )
Study: PMC2816010
Link: https://pfocr.wikipathways.org/figures/PMC2816010__F6.html
